decreased susceptibility to experimental autoimmune encephalomyelitis
Mus musculus, Mouse Genome Informatics, Mammalian Phenotype annotations of single-gene genotypes

reduced likelihood that an organism will develop disease symptoms similar to human multiple sclerosis upon induction with antigens to Myelin Basic Protein (MBP), Proteolipid Protein (PLP), and/or Myelin Oligodendrocyte glycoprotein (MOG)

Identifier: MP:0004800
Synonyms: decreased susceptibility to EAE; decreased susceptibility to experimental allergic encephalitis; decreased susceptibility to experimental allergic encephalomyelitis; increased resistance to EAE; increased resistance to experimental allergic encephalitis; increased resistance to experimental allergic encephalomyelitis
Parent terms: is a decreased susceptibility to autoimmune disorder

Genes whose perturbation gives this phenotype (81):
- Il17rc (interleukin 17 receptor C): Il17rc<tm1Lex>/Il17rc<tm1Lex> PMID:20231694
- Usp15 (ubiquitin specific peptidase 15): Usp15<L749R>/Usp15<L749R> PMID:27721430; Usp15<L749R>/Usp15<+> PMID:27721430; Usp15<tm1Pgrs>/Usp15<tm1Pgrs> PMID:27721430; 1 more
- Tlr9 (toll-like receptor 9): Tlr9<tm1Aki>/Tlr9<tm1Aki> PMID:16440059
- Ccl2 (C-C motif chemokine ligand 2): Ccl2<tm1Rol>/Ccl2<tm1Rol> PMID:11257138
- Il17a (interleukin 17A): Il17a<tm1Cdon>/Il17a<tm1Cdon> PMID:18411338
- Skap2 (src family associated phosphoprotein 2): Skap2<Gt(VICTR20)21Lex>/Skap2<Gt(VICTR20)21Lex> PMID:16135797
- Slc1a5 (solute carrier family 1 (neutral amino acid transporter), member 5): Slc1a5<tm1Tac>/Slc1a5<tm1Tac> PMID:24792914
- Il17f (interleukin 17F): Il17f<tm1Cdon>/Il17f<tm1Cdon> PMID:18411338
- Clec1a (C-type lectin domain family 1, member a): Clec1a<tm1Yiw>/Clec1a<tm1Yiw> PMID:35135958
- Btk (Bruton agammaglobulinemia tyrosine kinase): Btk<xid>/Btk<xid> PMID:15117762
- Il23a (interleukin 23, alpha subunit p19): Il23a<tm1Dnax>/Il23a<tm1Dnax> PMID:15657292; Il23a<tm1.1Thak>/Il23a<tm1.1Thak> PMID:17277169
- Fcgr3 (Fc receptor, IgG, low affinity III): Fcgr3<tm1Jsv>/Fcgr3<tm1Jsv> PMID:12576552
- Spn (sialophorin): Spn<tm1Bam>/Spn<tm1Bam> PMID:14662853
- Ccr2 (C-C motif chemokine receptor 2): Ccr2<tm1Ifc>/Ccr2<tm1Ifc> PMID:11015448
- Pla2g4a (phospholipase A2, group IVA (cytosolic, calcium-dependent)): Pla2g4a<tm1Tksh>/Pla2g4a<tm1Tksh> PMID:16172261
- Map4k3 (mitogen-activated protein kinase kinase kinase kinase 3): Map4k3<Gt(RRO270)Byg>/Map4k3<Gt(RRO270)Byg> PMID:21983831
- Csf2 (colony stimulating factor 2 (granulocyte-macrophage)): Csf2<tm1Mlg>/Csf2<tm1Mlg> PMID:19196868
- Irak1 (interleukin-1 receptor-associated kinase 1): Irak1<tm1Jth>/Irak1<tm1Jth> PMID:12626533; Irak1<tm1Jth>/Y PMID:12626533
- Fcer1g (Fc receptor, IgE, high affinity I, gamma polypeptide): Fcer1g<tm1Rav>/Fcer1g<tm1Rav> PMID:12576552
- Mirc33: Mirc33<tm1.1Cwh>/Mirc33<tm1.1Cwh> PMID:22772450
- Pdcd4 (programmed cell death 4): Pdcd4<tm1Yhcn>/Pdcd4<tm1Yhcn> PMID:17114484
- Il21 (interleukin 21): Il21<tm1Lex>/Il21<tm1Lex> PMID:17581589
- Zranb1 (zinc finger, RAN-binding domain containing 1): Zranb1<tm1d(EUCOMM)Hmgu>/Zranb1<tm1d(EUCOMM)Hmgu> PMID:26808229
- Myd88 (myeloid differentiation primary response gene 88): Myd88<tm1Aki>/Myd88<tm1Aki> PMID:16440059
- Cd5 (CD5 antigen): Cd5<tm1Cgn>/Cd5<tm1Cgn> PMID:22904299; Cd5<tm1.1Chra>/Cd5<tm1.1Chra> PMID:22904299
- Ninj1 (ninjurin 1): Ninj1<tm1Gto>/Ninj1<tm1Gto> PMID:24347169; Ninj1<tm1Gto>/Ninj1<+> PMID:24347169
- Ghrh (growth hormone releasing hormone): Ghrh<tm1Salv>/Ghrh<tm1Salv> PMID:21846799
- Ccr8 (C-C motif chemokine receptor 8): Ccr8<tm1Lira>/Ccr8<tm1Lira> PMID:12471141
- Arid5a (AT-rich interaction domain 5A): Arid5a<tm1Rnis>/Arid5a<tm1Rnis> PMID:23676272
- C3ar1 (complement component 3a receptor 1): C3ar1<tm1Raw>/C3ar1<tm1Raw> PMID:15383607
- Gpr174 (G protein-coupled receptor 174): Gpr174<tm1Cys>/Y PMID:26077720; Gpr174<tm1Cys>/Gpr174<+> PMID:26077720
- Dock8 (dedicator of cytokinesis 8): Dock8<pri>/Dock8<pri> PMID:28028151
- Shcbp1 (Shc SH2-domain binding protein 1): Shcbp1<tm1d(EUCOMM)Wtsi>/Shcbp1<tm1d(EUCOMM)Wtsi> PMID:25153088
- Lta (lymphotoxin A): Lta/Tnf<tm1Jods>/Lta/Tnf<tm1Jods> PMID:9565643; Lta/Tnf<tm1Eug>/Lta/Tnf<tm1Eug> PMID:10064079
- H2-T23 (histocompatibility 2, T region locus 23): H2-T23<tm2Cant>/H2-T23<tm2Cant> PMID:19047627
- Il13 (interleukin 13): Il13<tm2Anjm>/Il13<tm2Anjm> PMID:18250480
- Rorc (RAR-related orphan receptor gamma): Rorc<tm1Litt>/Rorc<tm1Litt> PMID:28846085; Rorc<tm1.1Zsun>/Rorc<tm1.1Zsun> PMID:28846085
- Socs1 (suppressor of cytokine signaling 1): Socs1<tm1.1Ayr>/Socs1<tm1.1Ayr> PMID:26163372
- Gt(ROSA)26Sor (gene trap ROSA 26, Philippe Soriano): Gt(ROSA)26Sor<tm2.1(Cd74/MOG)Awai>/Gt(ROSA)26Sor<+> PMID:18832734
- Il23r (interleukin 23 receptor): Il23r<tm1Kuch>/Il23r<tm1Kuch> PMID:19414740
- Ccr6 (C-C motif chemokine receptor 6): Ccr6<tm1Lira>/Ccr6<tm1Lira> PMID:19305396
- Tnfrsf1a (tumor necrosis factor receptor superfamily, member 1a): Tnfrsf1a<tm1Blt>/Tnfrsf1a<tm1Blt> PMID:10064079
- Mog (myelin oligodendrocyte glycoprotein): Mog<tm1Dpd>/Mog<tm1Dpd> PMID:12925695
- Slfn8 (schlafen 8): Slfn8<tm1Aki>/Slfn8<tm1Aki> PMID:29528433
- Ghrhr (growth hormone releasing hormone receptor): Ghrhr<lit>/Ghrhr<lit> PMID:12960295
- Clec4d (C-type lectin domain family 4, member d): Clec4d<tm1.1Shoy>/Clec4d<tm1.1Shoy> PMID:23602766
- Cd74 (CD74 antigen (invariant polypeptide of major histocompatibility complex, class II antigen-associated)): Cd74<tm1Liz>/Cd74<tm1Liz> PMID:11602620; Cd74<tm1Liz>/Cd74<tm1Liz> PMID:11937578
- Cd28 (CD28 antigen): Cd28<tm1Jmg>/Cd28<tm1Jmg> PMID:19398586; Cd28<tm1Mak>/Cd28<tm1Mak> PMID:19398586; Cd28<tm1Mak>/Cd28<tm1Mak> PMID:10477557
- Cd44 (CD44 antigen): Cd44<tm2.1Ugu>/Cd44<tm2.1Ugu> PMID:23752202; Cd44<tm1.1Ugu>/Cd44<tm1.1Ugu> PMID:23752202
- Cd276 (CD276 antigen): Cd276<tm1Lpc>/Cd276<tm1Lpc> PMID:26065426
- Zfp36 (zinc finger protein 36): Zfp36<tm2.1Pjb>/Zfp36<tm2.1Pjb> PMID:26831084
- Nlrp10 (NLR family, pyrin domain containing 10): Nlrp10<tm1Seis>/Nlrp10<tm1Seis> PMID:22538615
- Ciita (class II transactivator): Ciita<tm1Jpyt>/Ciita<tm1Jpyt> PMID:11937578
- Mmp9 (matrix metallopeptidase 9): Mmp9<tm1Arnd>/Mmp9<tm1Arnd> PMID:10587514
- Irf1 (interferon regulatory factor 1): Irf1<tm1Cwe>/Irf1<tm1Cwe> PMID:12807824
- Rftn1 (raftlin lipid raft linker 1): Rftn1<tm1Ayos>/Rftn1<tm1Ayos> PMID:19414744
- Ccr1 (C-C motif chemokine receptor 1): Ccr1<tm1Cge>/Ccr1<tm1Cge> PMID:10940928
- H2-DMa (histocompatibility 2, class II, locus DMa): H2-DMa<tm1Luc>/H2-DMa<tm1Luc> PMID:11602620; H2-DMa<tm1Luc>/H2-DMa<tm1Luc> PMID:11937578
- Tbx21 (T-box 21): Tbx21<tm1Glm>/Tbx21<tm1Glm> PMID:16827899
- Itgax (integrin alpha X): Itgax<tm1Bll>/Itgax<tm1Bll> PMID:17525267
- Nfatc1 (nuclear factor of activated T cells, cytoplasmic, calcineurin dependent 1): Nfatc1<tm1.1Fbs>/Nfatc1<tm1.1Fbs> PMID:32986812
- H2-Ab1 (histocompatibility 2, class II antigen A, beta 1): H2-Ab1<b-tm1Wug>/H2-Ab1<b-tm1Wug> PMID:23772037
- Hrh3 (histamine receptor H3): Hrh3<Eae8-r>/Hrh3<Eae8-r> PMID:9712054; Hrh3<Eae8-r>/? PMID:8757345
- Dock10 (dedicator of cytokinesis 10): Dock10<tm1Thar>/Dock10<tm1Thar> PMID:32241915
- Batf (basic leucine zipper transcription factor, ATF-like): Batf<tm1.1Kmm>/Batf<tm1.1Kmm> PMID:19578362
- Nek7 (NIMA (never in mitosis gene a)-related expressed kinase 7): Nek7<M1Btlr>/Nek7<M1Btlr> PMID:26642356
- Tnf (tumor necrosis factor): Tnf<tm1Gkl>/Tnf<tm1Gkl> PMID:16983719; Tnf<tm1Jods>/Tnf<tm1Jods> PMID:11672536; Tnf<tm2Jods>/Tnf<tm2Jods> PMID:11672536; 5 more
- Ephb6 (Eph receptor B6): Ephb6<tm1Jwu>/Ephb6<tm1Jwu> PMID:15599401
- Crh (corticotropin releasing hormone): Crh<tm1Maj>/Crh<tm1Maj> PMID:15843539
- Tnfsf15 (tumor necrosis factor (ligand) superfamily, member 15): Tnfsf15<tm1Cdon>/Tnfsf15<tm1Cdon> PMID:18411337
- Slamf9 (SLAM family member 9): Slamf9<em1Isha>/Slamf9<em1Isha> PMID:31346085
- Mir155 (microRNA 155): Mir155<tm1.1Rsky>/Mir155<tm1.1Rsky> PMID:26163372
- Tyrobp (TYRO protein tyrosine kinase binding protein): Tyrobp<tm1Lll>/Tyrobp<tm1Lll> PMID:11021532
- Prkcq (protein kinase C, theta): Prkcq<tm1Litt>/Prkcq<tm1Litt> PMID:16493044
- Dusp10 (dual specificity phosphatase 10): Dusp10<tm1Flv>/Dusp10<tm1Flv> PMID:15306813
- Il17c (interleukin 17C): Il17c<tm1.1Cdon>/Il17c<tm1.1Cdon> PMID:21982598
- Bcl2l1 (BCL2-like 1): Bcl2l1<tm1Cant>/Bcl2l1<tm1Cant> PMID:12093873
- Stk17b (serine/threonine kinase 17b (apoptosis-inducing)): Stk17b<tm1Hed>/Stk17b<tm1Hed> PMID:15589167
- Rel (Rel proto-oncogene, NFKB subunit): Rel<tm1Hcl>/Rel<tm1Hcl> PMID:12235116
- Clec4e (C-type lectin domain family 4, member e): Clec4e<tm1Tks>/Clec4e<tm1Tks> PMID:23602766
- Nlrp3 (NLR family, pyrin domain containing 3): Nlrp3<M6Btlr>/Nlrp3<M6Btlr> PMID:26642356
